Gene set: GOBP_MICROTUBULE_NUCLEATION_BY_MICROTUBULE_ORGANIZING_CENTER
Species: Homo sapiens
Database: MSigDB 2026.2.Hs, GO biological process
Description: microtubule nucleation by microtubule organizing center
Exact source: GO:0051418

Members (5):
CEP192, CPAP, MZT1, NIN, TPPP
